Organism: Mus musculus
Source: miEAA, miRPathDB GO Cellular component mature

microRNAs (1):
- mmu-miR-1949

microRNA set: laminin complex
